Organism: Mus musculus
Source: Gene Ontology annotations
Aspect: biological process
Evidence codes: IMP mutant phenotype

Genes annotated directly (1):
- Nkx2-1 (NK2 homeobox 1): acts upstream of or within, IMP PMID:9806931

Further genes annotated to more specific terms (40):
Fzd5, Gdnf, Fgf8, Fgf1, Pou2f1, Hipk1, Tfap2a, Robo1, Sox9, Mesp1, Bmp2, Ctnnb1, Hoxd11, 2210016L21Rik, Wnt2b, Gata5, Fgf3, Fgf2, Rbpj, Fgfr4, Sox2, Robo2, Ar, Fgf10, Wnt1,
Wnt4, Wnt3, Frs2, Hipk2, Fgfr1, Hoxa11, Spry1, Dkk1, Six3, Sox8, Hoxc11, Bmp4, Sall1, Six1, Wnt2

GO term: developmental induction
A developmental process involving two tissues in which one tissue (the inducer) produces a signal that directs cell fate commitment of cells in the second tissue (the responder).
Identifier: GO:0031128
Parent terms: is a developmental process
Child terms with annotated genes: organ induction (26); inductive cell-cell signaling (1); Spemann organizer formation (4); lens induction in camera-type eye (7); renal vesicle induction (3)
